long-chain fatty-acyl-CoA metabolic process
Bos taurus, Gene Ontology annotations

The chemical reactions and pathways involving long-chain fatty-acyl-CoAs, any derivative of coenzyme A in which the sulfhydryl group is in a thioester linkage with a long-chain fatty-acyl group. A long-chain fatty acid has an aliphatic tail containing 13 to 22 carbons.

Identifier: GO:0035336
Synonyms: long-chain fatty acyl CoA metabolic process; long-chain fatty acyl-CoA metabolism
Parent terms: is a fatty-acyl-CoA metabolic process
Child terms with annotated genes: long-chain fatty-acyl-CoA biosynthetic process (5)
Aspect: biological process
Evidence codes: IBA biological aspect of ancestor; IEA electronic annotation; ISS sequence or structural similarity

Genes annotated directly (5):
- ACSL3 (acyl-CoA synthetase long chain family member 3): involved in, IBA
- ACSL4 (acyl-CoA synthetase long chain family member 4): involved in, IBA
- DGAT1 (diacylglycerol O-acyltransferase 1): involved in, IEA
- DGAT2 (diacylglycerol O-acyltransferase 2): involved in, ISS
- FAR2 (fatty acyl-CoA reductase 2): involved in, IBA; IEA

Further genes annotated to more specific terms (5):
ELOVL5, ELOVL3, ELOVL7, ELOVL4, ELOVL6
